# increased serotonin level

Organism: Mus musculus (genes given as human orthologs)
Source: Harmonizome dataset MPO Gene-Phenotype Associations
Set type: phenotype
Association: gene-phenotype associations from phenotyping studies of knockout mice
Measurement: association by various assays depending on phenotype

increase in the amount of biochemical messenger and regulator, found in the CNS, gastrointestinal tract, and produced by platelets that mediates neurotransmission, gastrointestinal motility, hemostasis, and cardiovascular integrity (Mammalian Phenotype Ontology, MP_0010069)

Genes (9):
- STX1A (syntaxin 1A)
- MAGED1 (MAGE family member D1)
- TDO2 (tryptophan 2,3-dioxygenase)
- MPST (mercaptopyruvate sulfurtransferase)
- ADGRL3 (adhesion G protein-coupled receptor L3)
- SLC6A8 (solute carrier family 6 member 8)
- GSTM5 (glutathione S-transferase mu 5)
- TAAR1 (trace amine associated receptor 1)
- UBE3A (ubiquitin protein ligase E3A)

Link: http://www.informatics.jax.org/searches/Phat.cgi?id=MP:0010069
